Organism: Homo sapiens
Source: CellMarker 2.0
Tissue: Brain
Condition: normal

Marker genes (2):
- LAMP2 (lysosome associated membrane protein 2): experiment (PMID 35029059)
- FTH1 (ferritin heavy chain 1): experiment (PMID 35029059)

Cell type: Oligodendrocyte‐like cell, Brain
Papers: Human neural cell type-specific extracellular vesicle proteome defines disease-related molecules associated with activated astrocytes in Alzheimer's disease brain. Journal of extracellular vesicles 2022 (PMID 35029059)
